GO term: tripeptidyl-peptidase activity
Species: Xenopus laevis
Database: Gene Ontology annotations
Description: Catalysis of the release of an N-terminal tripeptide from a polypeptide.
Identifier: GO:0008240
Parent terms: is a serine-type exopeptidase activity
Aspect: molecular function
Evidence codes: IEA electronic annotation

Genes annotated directly (2):
- tpp2.L (tripeptidyl peptidase 2 L homeolog): enables, IEA
- tpp2.S (tripeptidyl peptidase 2 S homeolog): enables, IEA
